Gene set: M phase pathway
Species: Homo sapiens
Database: Enrichr library BioPlanet 2019
Set type: genes taking part in a curated pathway
Resource: https://tripod.nih.gov/bioplanet/

Genes (96):
KNTC1, AHCTF1, CENPT, KNL1, KIF2A, CENPE, INCENP, RAD21, CENPA, SKA1, CENPL, CENPH, CLASP2, CENPP, STAG2, CDCA8, CENPU, CENPS, NUP37, PPP2R5C, DSN1, NUP98, CLIP1, PPP2CB, MAD2L1,
CENPQ, MIS12, KIF18A, PPP2R5D, PPP2CA, ZW10, NDE1, SGO2, PPP2R1B, FBXO5, KIF23, GORASP1, SGO1, CDC20, CENPC, SMC3, CENPI, RANGAP1, NSL1, SPC25, CENPM, BUB1, PPP2R5A, MAD1L1, BIRC5,
RANBP2, PLK1, XPO1, BUB1B, NUF2, B9D2, NUP43, PPP1CC, TAOK1, CKAP5, ITGB3BP, MAPRE1, STAG1, PPP2R5B, NUP160, NUDC, SPDL1, RCC2, CENPN, RPS27, SEH1L, NDEL1, KIF2B, AURKB, CENPF,
SKA2, CENPK, PPP2R5E, KIF20A, SPC24, PMF1, CENPO, BUB3, PPP2R1A, ZWINT, SMC1A, KIF2C, CLASP1, NDC80, PAFAH1B1, ZWILCH, SEC13, ERCC6L, NUP85, NUP133, NUP107
